microRNA set: GO0016098 monoterpenoid metabolic process
Species: Homo sapiens
Database: miEAA, miRWalk GO mature

microRNAs (7):
- hsa-miR-335-5p
- hsa-let-7b-5p
- hsa-miR-26b-5p
- hsa-miR-488-5p
- hsa-miR-27b-3p
- hsa-miR-488-3p
- hsa-miR-132-3p
